Organism: Rattus norvegicus
Source: Gene Ontology annotations
Aspect: biological process
Evidence codes: ISO sequence orthology

Genes annotated directly (2):
- Hif1a (hypoxia inducible factor 1 subunit alpha): involved in, ISO
- Lep (leptin): acts upstream of or within, ISO

Further genes annotated to more specific terms (3):
- Cela1 (chymotrypsin like elastase 1)
- Ctsl (cathepsin L)
- Mmp12 (matrix metallopeptidase 12)

GO term: elastin metabolic process
The chemical reactions and pathways involving elastin, a glycoprotein which is randomly coiled and crosslinked to form elastic fibers that are found in connective tissue.
Identifier: GO:0051541
Synonyms: elastin metabolism
Parent terms: is a glycoprotein metabolic process
Child terms with annotated genes: elastin catabolic process (3)
